Spinal Muscular Atrophy, Infantile, James Type
Homo sapiens, Rat Genome Database disease ontology annotations

Identifier: DOID:9004357
Synonyms: SMAJI
Parent terms: is a spinal muscular atrophy
Evidence codes: IAGP association of genotype and phenotype

Genes annotated directly (2):
- FHOD3 (formin homology 2 domain containing 3): IAGP from ClinVar PMID:25741868
- GARS1 (glycyl-tRNA synthetase 1): IAGP from OMIM; IAGP from ClinVar PMID:17101916; IAGP from ClinVar PMID:25741868; 1 more
